# PMC6361956 F5

Organism: Homo sapiens
Source: Enrichr library PFOCR Pathways 2023
Set type: genes read from a pathway figure of a published paper
Resource: https://pfocr.wikipathways.org/

Genes (37):
- MBP (myelin basic protein)
- COMP (cartilage oligomeric matrix protein)
- VCL (vinculin)
- RCN1 (reticulocalbin 1)
- SYT2 (synaptotagmin 2)
- NUTF2-PS2
- THY1 (Thy-1 cell surface antigen)
- EIF4B (eukaryotic translation initiation factor 4B)
- CD47 (CD47 molecule)
- RHOB (ras homolog family member B)
- LARS1 (leucyl-tRNA synthetase 1)
- SVIP (small VCP interacting protein)
- NUTF2 (nuclear transport factor 2)
- EDF1 (endothelial differentiation related factor 1)
- APP (amyloid beta precursor protein)
- NCAM2 (neural cell adhesion molecule 2)
- NDUFB4B
- SNCB (synuclein beta)
- WASL (WASP like actin nucleation promoting factor)
- GNAS (GNAS complex locus)
- FLOT2 (flotillin 2)
- BCKDHA (branched chain keto acid dehydrogenase E1 subunit alpha)
- ACADS (acyl-CoA dehydrogenase short chain)
- MAP6 (microtubule associated protein 6)
- CAPZB (capping actin protein of muscle Z-line subunit beta)
- VCP (valosin containing protein)
- GNG10 (G protein subunit gamma 10)
- PCP4 (Purkinje cell protein 4)
- APOE (apolipoprotein E)
- OMG (oligodendrocyte myelin glycoprotein)
- COMT (catechol-O-methyltransferase)
- GLOD4 (glyoxalase domain containing 4)
- SNX3 (sorting nexin 3)
- TKT (transketolase)
- HAGH (hydroxyacylglutathione hydrolase)
- NDUFB4 (NADH:ubiquinone oxidoreductase subunit B4)
- NDUFB4C

Study: PMC6361956
